Vandetanib
Homo sapiens, DSigDB

Evidence: kinase inhibitor profiling, Kinome Scan panel

Targets (55):
- ABL1 (ABL proto-oncogene 1, non-receptor tyrosine kinase): Kd 14.0 nM; Kd 18.0 nM; Kd 150.0 nM; Kd 9.8 nM
- ABL2 (ABL proto-oncogene 2, non-receptor tyrosine kinase): Kd 69.0 nM
- ACVR1 (activin A receptor type 1): Kd 150.0 nM
- ACVRL1 (activin A receptor like type 1): Kd 470.0 nM
- AXL (AXL receptor tyrosine kinase): Kd 250.0 nM
- BLK (BLK proto-oncogene, Src family tyrosine kinase): Kd 66.0 nM
- BMPR1B (bone morphogenetic protein receptor type 1B): Kd 240.0 nM
- DDR1 (discoidin domain receptor tyrosine kinase 1): Kd 11.0 nM
- DDR2 (discoidin domain receptor tyrosine kinase 2): Kd 320.0 nM
- EGFR (epidermal growth factor receptor): Kd 9.6 nM; Kd 5.9 nM; Kd 7.9 nM; Kd 8.7 nM
- EPHA1 (EPH receptor A1): Kd 230.0 nM
- EPHA5 (EPH receptor A5): Kd 240.0 nM
- EPHA6 (EPH receptor A6): Kd 50.0 nM
- EPHA8 (EPH receptor A8): Kd 91.0 nM
- EPHB1 (EPH receptor B1): Kd 290.0 nM
- EPHB2 (EPH receptor B2): Kd 440.0 nM
- EPHB4 (EPH receptor B4): Kd 520.0 nM
- EPHB6 (EPH receptor B6): Kd 76.0 nM
- ERBB3 (erb-b2 receptor tyrosine kinase 3): Kd 160.0 nM
- ERBB4 (erb-b2 receptor tyrosine kinase 4): Kd 480.0 nM
- FGFR1 (fibroblast growth factor receptor 1): Kd 560.0 nM
- FGR (FGR proto-oncogene, Src family tyrosine kinase): Kd 270.0 nM
- FLT1 (fms related receptor tyrosine kinase 1): Kd 260.0 nM
- FLT3 (fms related receptor tyrosine kinase 3): Kd 190.0 nM; Kd 850.0 nM; Kd 830.0 nM; Kd 560.0 nM
- FRK (fyn related Src family tyrosine kinase): Kd 170.0 nM
- FYN (FYN proto-oncogene, Src family tyrosine kinase): Kd 360.0 nM
- GAK (cyclin G associated kinase): Kd 86.0 nM
- HCK (HCK proto-oncogene, Src family tyrosine kinase): Kd 360.0 nM
- IRAK4 (interleukin 1 receptor associated kinase 4): Kd 75.0 nM
- KDR (kinase insert domain receptor): Kd 820.0 nM
- KIT (KIT proto-oncogene, receptor tyrosine kinase): Kd 260.0 nM; Kd 560.0 nM; Kd 140.0 nM; Kd 34.0 nM
- LCK (LCK proto-oncogene, Src family tyrosine kinase): Kd 17.0 nM
- LTK (leukocyte receptor tyrosine kinase): Kd 550.0 nM
- LYN (LYN proto-oncogene, Src family tyrosine kinase): Kd 110.0 nM
- MAP2K5 (mitogen-activated protein kinase kinase 5): Kd 49.0 nM
- MAP3K19 (mitogen-activated protein kinase kinase kinase 19): Kd 980.0 nM
- MAP4K5 (mitogen-activated protein kinase kinase kinase kinase 5): Kd 450.0 nM
- MKNK1 (MAPK interacting serine/threonine kinase 1): Kd 360.0 nM
- PDGFRA (platelet derived growth factor receptor alpha): Kd 230.0 nM
- PDGFRB (platelet derived growth factor receptor beta): Kd 88.0 nM
- PLK4 (polo like kinase 4): Kd 620.0 nM
- PTK6 (protein tyrosine kinase 6): Kd 160.0 nM
- RET (ret proto-oncogene): Kd 34.0 nM; Kd 14.0 nM
- RIPK2 (receptor interacting serine/threonine kinase 2): Kd 4.6 nM
- RIPK4 (receptor interacting serine/threonine kinase 4): Kd 620.0 nM
- RPS6KA1 (ribosomal protein S6 kinase A1): Kd 400.0 nM
- RPS6KA6 (ribosomal protein S6 kinase A6): Kd 240.0 nM
- SIK2 (salt inducible kinase 2): Kd 430.0 nM
- SLK (STE20 like kinase): Kd 95.0 nM
- SRC (SRC proto-oncogene, non-receptor tyrosine kinase): Kd 70.0 nM
- STK10 (serine/threonine kinase 10): Kd 81.0 nM
- STK35 (serine/threonine kinase 35): Kd 56.0 nM
- TEK (TEK receptor tyrosine kinase): Kd 1000.0 nM
- TYRO3 (TYRO3 protein tyrosine kinase): Kd 93.0 nM
- YES1 (YES proto-oncogene 1, Src family tyrosine kinase): Kd 120.0 nM
